# TCF7L1 human tf ARCHS4 coexpression

Organism: Homo sapiens
Source: Enrichr library ARCHS4 TFs Coexp
Set type: genes whose expression correlates most with the named gene across public RNA-seq samples
Resource: http://amp.pharm.mssm.edu/archs4

Genes (299):
RRAS2, ATP5MF, LRRK1, LOC102724560, GCSH, RBPMS, IL17RD, CA14, TRIML2, SSBP1, SALL1, IGF2BP2, MEX3D, TDRP, EPHA1, TIMM8B, MRPS7, TCF15, LSM3, FAM124A, ESRP1, RPL41, SOX2, WWC2, NLN,
LSM6, LDHB, RCOR2, PRDM14, ZSCAN10, TRIM71, GULP1, AKIRIN1, POLR2I, HMGN5, TCOF1, VANGL2, AUTS2, QPRT, RPL39L, SNRPB2, SELENOW, HNRNPD, NDUFS5, ZNF532, PLEKHG4B, EPHX3, CECR2, SNRPD1, SALL2,
ABHD12B, GINS1, ROR1, ARHGEF19, LARP7, SFRP1, ZNF219, HOMER1, PHC1, LSM5, POU5F1, PAICS, POU5F1B, ARMCX2, SNRPN, AASS, MALSU1, SMPDL3B, SINHCAF, TERF1, CRIP3, NCALD, RC3H1, CHST4, IGF2BP1,
PSMA4, COL26A1, POLR3G, TYRO3, HMGN3, ADAMTS19, COXFA4, ADGRL2, COX7C, TOB2, RTRAF, ACVR2B, TGIF2, DNMT3B, SMO, TRIM24, RAB13, PCLAF, MAD2L2, UQCR10, HTR7, RBIS, UQCRH, AIF1L, HAUS1,
RPP30, CHAF1A, OR7E12P, JARID2, GPC4, SMARCC1, LYRM4, C6orf132, PHGDH, TEAD2, MRPS21, FRAS1, CLDN6, VASH2, C13orf42, CKS2, RASL11B, GJC1, ZNF281, USP44, MT-CO2, MFGE8, FZD7, L1TD1, SNRPE,
CBX1P3, SARNP, SNRPG, QSER1, HIP1, CBS, BEX3, SYT6, NT5DC2, APELA, UCMA, CNIH4, HLA-DPB2, RCC2, PIMREG, CSRP2, GPR176, RP11-977G19.10, SEMA6A, CNMD, NPM1, MSH2, SLC16A1, HMGB3, LARGE2,
PSIP1, SLC7A3, PBDC1, NOP10, ERVMER34-1, SFRP2, LAPTM4B, ALDH7A1, TENT5B, TBCA, SNRPF, CBX1, RP4-613B23.5, IGF2BP3, MMACHC, SERF1B, MGST1, PODXL, SCGB3A2, PLCXD1, MRPS18C, LIN28A, FBN3, RAN, RND2,
MTA3, CTBP2, DHX33, PAWR, NUCKS1, MFAP2, GLDC, SGO1, GLB1L3, ZIC5, FKBP3, GFPT2, LRRN1, BPTF, CYCSP35, PSMB6, SLIRP, MRPL20, TCF7L2, HMGA2, RP11-701H24.9, MAGI1, MDK, SRRM1, MYH10,
RPS28, NASP, BOLA3, SALL4, ABRACL, KNOP1, CRIPTO3, PLA2G3, PCGF2, CGNL1, DPPA4, GJA1, KLHDC7A, SEPHS1, POLR2F, SUMO1, HELLS, EEF1E1, PMPCB, MIS18A, PRDX1, NUAK1, CHEK1, CDYL, NR6A1,
SOX13, TMA7, ATP5ME, HHLA1, FBXL7, PHC1P1, BEND3, CEBPZ, KARS1, RPL21, SEM1, ZIC3, CCNB1IP1, ZNF462, SSB, GLI2, CENPK, FOXD3, DPY30, TMEM97, ARID3B, TGIF1, RPS27, NLGN4X, CACHD1,
GABRB3, MIDN, PSAT1, FOXH1, JADE1, HES3, ANKRD18CP, FGFR1, DDX18, CKS1B, CLN8, EXTL2, SNRPD3, HSPE1, CD24, ANOS1, SNURF, CYP2S1, RP11-315D13.1, NANOG, CRIPTO, FAM222B, UGP2, ZIC2, NDUFB4,
PFDN4, CBX2, RP11-486M3.3, POU2F1, RBPMS2, ZNF423, CTC-487M23.8, ZNF738, MARVELD3, CYB5R2, DNMT3A, NXN, UQCC2, ZFP42, H2AZ1, IGDCC3, TIMM13, TMEM258, PTMA, NDUFA3, MT-ATP8, RP11-240B13.2, ESF1, GYG2
